# Neural stem cell, Brain

Organism: Homo sapiens
Source: CellMarker 2.0
Tissue: Brain
Condition: normal

Marker genes (38):
- ABCG2 (ATP binding cassette subfamily G member 2 (JR blood group)): reported as CD338; company (PMID )
- ADGRG1 (adhesion G protein-coupled receptor G1): reported as GPR56; experiment (PMID 19525879)
- ASCL1 (achaete-scute family bHLH transcription factor 1): company (PMID )
- BMI1 (BMI1 proto-oncogene, polycomb ring finger): company (PMID )
- CD24 (CD24 molecule): company (PMID )
- CD81 (CD81 molecule): company (PMID )
- CX3CR1 (C-X3-C motif chemokine receptor 1): experiment (PMID 32284594)
- CXCR4 (C-X-C motif chemokine receptor 4): company (PMID )
- DCX (doublecortin): experiment (PMID 21275797, 31978324)
- GFAPD: experiment (PMID 34059796)
- HES5 (hes family bHLH transcription factor 5): experiment (PMID 30581079)
- ID1 (inhibitor of DNA binding 1): experiment (PMID 34059796)
- ITGA6 (integrin subunit alpha 6): reported as CD49f; company (PMID )
- ITGB1 (integrin subunit beta 1): reported as CD29; company (PMID )
- Ki67: company (PMID )
- KSCNS3: experiment (PMID 25514637)
- MAPT (microtubule associated protein tau): experiment (PMID 31978324)
- MCAM (melanoma cell adhesion molecule): reported as CD146; company (PMID )
- Musashi-1: company (PMID )
- NES (nestin): experiment (PMID 34059796)
- Nestin: experiment (PMID 25843934)
- NESTIN: experiment (PMID 30581079)
- NEUROD1 (neuronal differentiation 1): experiment (PMID 21275797)
- NGFR (nerve growth factor receptor): experiment (PMID 25514637)
- NOTCH1 (notch receptor 1): company (PMID )
- P2RY12 (purinergic receptor P2Y12): experiment (PMID 32284594)
- PAX6 (paired box 6): experiment (PMID 30581079)
- PROM1 (prominin 1): reported as CD133; experiment (PMID 25082219, 34059796)
- PSA-NCAM: experiment (PMID 21275797)
- SLITRK6 (SLIT and NTRK like family member 6): experiment (PMID 25514637)
- SOX1 (SRY-box transcription factor 1): experiment (PMID 16797497)
- SOX2 (SRY-box transcription factor 2): company (PMID ); experiment (PMID 16797497, 21275797, 31978324, 34059796)
- SOX9 (SRY-box transcription factor 9): company (PMID ); experiment (PMID 16797497)
- SPARC (secreted protein acidic and cysteine rich): experiment (PMID 32284594)
- TMEM119 (transmembrane protein 119): experiment (PMID 32284594)
- TUC4: experiment (PMID 21275797)
- VIM (vimentin): experiment (PMID 31978324)
- Vimentin: company (PMID )

Cell Ontology: CL:0000047
Papers: Stem cell marker expression in the Bergmann glia population of the adult mouse brain. Brain research 2006 (PMID 16797497) | GPR56 is highly expressed in neural stem cells but downregulated during differentiation. Neuroreport 2009 (PMID 19525879) | Neurogenesis in adult human brain after traumatic brain injury. Journal of neurotrauma 2011 (PMID 21275797) | CD133-enriched Xeno-Free human embryonic-derived neural stem cells expand rapidly in culture and do not form teratomas in immunodeficient mice. Stem cell research 2014 (PMID 25082219) | Transcriptional profiling of adult neural stem-like cells from the human brain. PloS one 2014 (PMID 25514637) | Nestin overexpression promotes the embryonic development of heart and brain through the regulation of cell proliferation. Brain research 2015 (PMID 25843934) | Identification of Embryonic Neural Plate Border Stem Cells and Their Generation by Direct Reprogramming from Adult Human Blood Cells. Cell stem cell 2019 (PMID 30581079) | Silencing Trisomy 21 with XIST in Neural Stem Cells Promotes Neuronal Differentiation. Developmental cell 2020 (PMID 31978324)
